Disease: Chemical and Drug Induced Liver Injury
Species: Homo sapiens
Database: Comparative Toxicogenomics Database
Identifier: MESH:D056486

Marker or mechanism genes (418):
- MIR1291: PMID 28545106
- TGFBR1: PMID 28560358
- MIR17: PMID 28545106
- DGAT2: PMID 17984051
- GSR: PMID 25226513, 28069987
- MIRLET7I: PMID 28545106
- GSTM1: PMID 17465707, 18666253
- APOH: PMID 16099942
- ENO1: PMID 16099942, 25231249
- PUM1: PMID 25231249
- DNAJC12: PMID 26881866
- MIR93: PMID 28545106
- HLA-DRB1: PMID 21570397
- MST1: PMID 25231249
- BDH1: PMID 25226513
- MIR651: PMID 28545106
- MIR34A: PMID 28545106
- MIR125B1: PMID 28545106
- MIR1304: PMID 28545106
- HRH2: PMID 22926047
- ABCC2: PMID 18381794, 18466103
- MDH1: PMID 16099942
- GPD1: PMID 25231249
- POLG: PMID 18208989, 20138553
- MIR592: PMID 22363424, 28545106
- SERPINA6: PMID 25226513
- SLC25A29: PMID 25226513
- GSTP1: PMID 20623750, 25226513
- CELA1: PMID 25226513
- MMP2: PMID 15763341
- CCT3: PMID 25231249
- PDLIM5: PMID 25231249
- ECHDC1: PMID 25226513
- MIR1290: PMID 28545106
- SOD1: PMID 20623750, 27349771
- COQ9 (coenzyme Q9): PMID 25231249
- MIR362: PMID 28545106
- MIR505: PMID 28545106
- MIR574: PMID 28545106
- PPTC7: PMID 25226513
- MIR497: PMID 28545106
- MIR5588: PMID 28545106
- MIR125B2: PMID 28545106
- GDI1: PMID 25231249
- TMEM38B: PMID 25226513
- MIR100: PMID 28545106
- TALDO1: PMID 19436114
- SGF29: PMID 25226513
- MED1 (mediator complex subunit 1): PMID 16109766
- IFNA2: PMID 1670585
- ACTR3: PMID 25231249
- MIR1246: PMID 28545106
- CYP3A23-3A1: PMID 20623750
- NR1I3: PMID 14742670, 25656644, 28058446
- H19: PMID 30515189
- TTR: PMID 16099942
- CXCL14: PMID 38614205
- ACOX3: PMID 25231249
- HADHA: PMID 25226513
- PPARA: PMID 24385052, 38181850
- FASN: PMID 25226513
- C3: PMID 16099942
- RGN (regucalcin): PMID 25226513
- GCLM: PMID 25231249
- MIR1247: PMID 28545106
- NR2F2: PMID 25231249
- CYP2C11: PMID 25226513
- MIR766: PMID 28545106
- CYP1A1: PMID 33814510
- MIR7977: PMID 28545106
- VWF: PMID 28527913
- OBP3: PMID 25226513
- MIR142: PMID 28545106
- HPD: PMID 16099942, 22872058
- GCLC: PMID 19481141
- MAP1LC3B: PMID 25226513
- MIR625: PMID 28545106
- WASL: PMID 25226513
- RASA1: PMID 25231249
- MIR320A: PMID 28545106, 30125006
- HPRT1: PMID 25231249
- IL4: PMID 21094227, 21735453, 22107450
- FGA: PMID 20974703
- MIR342 (microRNA 342): PMID 28545106
- SORL1: PMID 26881866
- ATOH8: PMID 25226513
- MIR22: PMID 25359176, 28545106
- CHRM3 (cholinergic receptor muscarinic 3): PMID 20197374
- ALB: PMID 18779383, 22310181
- IL17A (interleukin 17A): PMID 19633216, 24949944
- MTPN: PMID 25231249
- TMEM117: PMID 26881866
- MST1R: PMID 22575169
- CCL2: PMID 20623750
- NREP: PMID 25226513
- F2RL3: PMID 20974703
- MIR29B2: PMID 22363424
- DHFR (dihydrofolate reductase): PMID 19648163
- HLA-B: PMID 19483685
- CA3: PMID 25231249
- MIR885: PMID 28545106
- CXCL1: PMID 16118408
- PCYT1A (phosphate cytidylyltransferase 1A, choline): PMID 25226513
- LRAT: PMID 25226513
- MIR337: PMID 22363424
- UBA5: PMID 26881866
- TCTN1 (tectonic family member 1): PMID 17984051
- MIR27B: PMID 25359176, 28545106
- PLG: PMID 22507835
- SLC22A8: PMID 25226513
- IGF1: PMID 23639586, 25226513
- MIR452: PMID 28545106
- CLU: PMID 20623750
- CYP8B1: PMID 25448281
- NFXL1: PMID 26881866
- MIR5099: PMID 28844483
- IL1B: PMID 19164858, 28138970
- GSTT1 (glutathione S-transferase theta 1): PMID 18397238, 18666253, 25226513
- MIR221: PMID 28545106
- HBA-A1: PMID 25226513
- MCCC1: PMID 25231249
- PON1: PMID 16099942
- MIR143: PMID 30125006
- MIR328: PMID 28545106
- MIR122: PMID 22045675, 22363424, 25359176, 25527335, 26489516
- MIRLET7C (microRNA let-7c): PMID 28545106
- MIR103A1: PMID 22363424
- PANX1: PMID 29246445
- CCR2: PMID 20623750
- DNAJB9 (DnaJ heat shock protein family (Hsp40) member B9): PMID 26881866
- SLC10A7: PMID 26881866
- GSTA4 (glutathione S-transferase alpha 4): PMID 25231249
- BDKRB2: PMID 30685357
- MIR4433B: PMID 28545106
- TLR5: PMID 30508503
- PGM1: PMID 25231249
- BAX: PMID 17906064
- NR1I2: PMID 19797606, 28058446
- XYLB: PMID 25231249
- MIR19A: PMID 22363424
- SLPI: PMID 17984051
- ECHS1: PMID 25231249
- KRT8: PMID 25231249
- MIR148A: PMID 25359176, 28545106
- OCIAD1 (OCIA domain containing 1): PMID 25231249
- MIR193B: PMID 28545106
- MIR3615: PMID 28545106
- PZP: PMID 16099942
- ITPR1: PMID 25226513
- IFNG: PMID 12153990, 21245496
- MIR99A: PMID 28545106
- MIR1273H: PMID 28545106
- ABCB1 (ATP binding cassette subfamily B member 1): PMID 20623750
- MIR1249: PMID 28545106
- SORD: PMID 12763371
- MIR4507: PMID 28545106
- ARG1: PMID 22872058
- MIR4492 (microRNA 4492): PMID 28545106
- ALDH9A1 (aldehyde dehydrogenase 9 family member A1): PMID 25231249
- PC: PMID 25231249
- MIR130B: PMID 28545106
- KRT18: PMID 19783637, 33483742, 38521541
- MIR222: PMID 28545106
- CDC25B: PMID 25226513
- AMBP: PMID 18779383
- HMOX1: PMID 18227147, 22688006
- RBP1: PMID 16099942
- MIR23B: PMID 28545106
- GSN: PMID 16099942
- ME1: PMID 25231249
- MIR141: PMID 22363424, 28545106
- HACL1: PMID 26881866
- SULT2B1: PMID 27052460
- CYP2C9: PMID 14971821, 21741958, 28762043, 33814510
- SULT1C3: PMID 25226513
- PNRC1: PMID 25231249
- ZDHHC23: PMID 25226513
- GADD45A (growth arrest and DNA damage inducible alpha): PMID 20623750
- TUBA1A: PMID 25231249
- S100A11: PMID 25226513
- GSTO1: PMID 25231249
- PDK4 (pyruvate dehydrogenase kinase 4): PMID 21182459, 31809757, 40480416
- LGALS3: PMID 22461450
- MIR589: PMID 28545106
- MIR181C (microRNA 181c): PMID 22363424
- MIR217: PMID 22363424
- MIR660: PMID 28545106
- SULT1E1: PMID 25226513
- PLS3: PMID 25231249
- CAT: PMID 20623750, 25231249
- CFH: PMID 25231249
- FADS1: PMID 25226513
- SOD2: PMID 25226513
- MIR499A (microRNA 499a): PMID 28545106
- MIRLET7D: PMID 28545106
- MIR1260A: PMID 28545106
- EDEM1 (ER degradation enhancing alpha-mannosidase like protein 1): PMID 25226513
- MIR33B: PMID 28545106
- MIR1306: PMID 28545106
- GRK4: PMID 25231249
- ADAM8: PMID 24646716
- MIR345: PMID 28545106
- CYP2C19: PMID 12963435, 28762043
- MIR421: PMID 28545106
- GPT: PMID 145039, 19481104
- MIR1260B: PMID 28545106
- MIR378I: PMID 28545106
- MIR877: PMID 27713024
- HSPA5: PMID 25231249
- UGT1A9: PMID 20623750
- SPIN2A: PMID 16099942
- SUOX: PMID 25231249
- LBP: PMID 25226513
- CAP1: PMID 25231249
- MIR150 (microRNA 150): PMID 28545106
- ABCB1A: PMID 26134275
- CYP2B6: PMID 28762043, 33814510
- MIR152: PMID 28545106
- PCOLCE: PMID 25226513
- PNP: PMID 16099942
- MIR130A: PMID 25359176, 28545106
- MTHFR: PMID 18551038, 19648163
- ANXA2: PMID 25226513
- MIR34C: PMID 22363424
- GANAB: PMID 25231249
- MIR1285-1: PMID 28545106
- MIR1307: PMID 28545106
- MIR30B: PMID 28545106
- JUND: PMID 30515189
- MIR351: PMID 22363424
- ABCC1: PMID 18466103
- MIR532: PMID 28545106
- LTB4R: PMID 28487374
- MIR744 (microRNA 744): PMID 22363424, 28545106
- MIR30C-1: PMID 22363424
- IRAK1: PMID 25231249
- CPS1: PMID 25231249
- LAP3: PMID 25231249
- MIR6741: PMID 28545106
- ATG5: PMID 22491424
- VEGFA: PMID 25231249
- CYP4A3: PMID 25231249
- TF: PMID 16099942
- COL3A1: PMID 16679477
- CYP3A4: PMID 28762043
- MIR697: PMID 22363424
- HLA-A: PMID 21570397, 28043905
- MIR151B: PMID 28545106
- MIR1343: PMID 28545106
- ERN1: PMID 30538632
- GULOP: PMID 25226513
- MIR210 (microRNA 210): PMID 28545106
- TBXA2R (thromboxane A2 receptor): PMID 22206755
- CYP2K18: PMID 28069987
- BRD4: PMID 25231249
- MIR107: PMID 25359176, 28545106
- MIR629: PMID 28545106
- NME2: PMID 25231249
- USP5: PMID 25231249
- BLVRB: PMID 25231249
- NR1H4: PMID 39555739
- F3: PMID 22407844
- MIR687: PMID 22363424
- ALDH1L2: PMID 25231249
- ACSL1: PMID 25231249
- FCMR: PMID 25226513
- DLAT: PMID 25231249
- MIR367: PMID 22363424
- GSTA1 (glutathione S-transferase alpha 1): PMID 28412881
- SLC22A30: PMID 25226513
- LDLR: PMID 36108984
- EPHX1: PMID 25226513
- HPX: PMID 16099942
- MAP3K5: PMID 18700144
- LCN2: PMID 20362651, 20623750
- AIFM1: PMID 25743375
- OGDH: PMID 25231249
- PAN2: PMID 26881866
- SPP1: PMID 20623750
- FTL (ferritin light chain): PMID 25231249
- GDA: PMID 25231249
- MIR361: PMID 28545106
- MIR218-1: PMID 22363424, 30125006
- MIR338: PMID 28545106
- EIF4EBP2: PMID 25231249
- MIR378A: PMID 28545106
- MIRLET7G: PMID 28545106
- MIR132 (microRNA 132): PMID 22363424
- AKR1A1 (aldo-keto reductase family 1 member A1): PMID 32805337
- THBS1 (thrombospondin 1): PMID 35357534
- GGH (gamma-glutamyl hydrolase): PMID 21219404
- MIR200C: PMID 22363424
- HLA-DQB1: PMID 21570397
- MIR149: PMID 22363424
- NAT2: PMID 11915035, 16799928, 17950035, 25693865
- MIR879: PMID 22363424
- IMMT: PMID 25231249
- SRP72: PMID 26881866
- ANXA6: PMID 25231249
- CYP2A6: PMID 21741958
- SELENBP1 (selenium binding protein 1): PMID 20623750
- RDH13: PMID 27865848
- CP: PMID 25226513
- MIR764: PMID 22363424
- MIR193A: PMID 28545106
- EIF2AK1: PMID 25411909
- DBT (dihydrolipoamide branched chain transacylase E2): PMID 25231249
- MAT1A: PMID 25231249
- MIR483: PMID 28545106
- MIR23A: PMID 28545106
- NOX4: PMID 25226513
- CYP1A2: PMID 28762043
- MIR704: PMID 22363424
- IL1R2: PMID 17984051
- CTSE: PMID 25226513
- GOT1: PMID 25226513
- SLCO1B1: PMID 32259555
- VIM: PMID 25226513
- MIR30A: PMID 22363424, 25359176, 28545106
- SERPING1: PMID 25226513
- TAGLN2: PMID 25226513
- PARK7 (Parkinsonism associated deglycase): PMID 25231249
- GSTM4: PMID 25226513
- APOA1: PMID 16099942
- E2F1: PMID 30515189
- ERLEC1: PMID 26881866
- MIR194-1: PMID 28844483
- MIR10A: PMID 22363424
- MIR484: PMID 28545106
- TUBB4B (tubulin beta 4B class IVb): PMID 25231249
- MIR4448: PMID 28545106
- TNF: PMID 17709330, 19638433, 20623750, 21984482, 37866487
- NDUFS3: PMID 25231249
- MIR7704: PMID 28545106
- CKB: PMID 25231249
- DSC2: PMID 25226513
- ACTB: PMID 25231249
- MIR1-1 (microRNA 1-1): PMID 30125006
- MIR4516: PMID 28545106
- P4HB: PMID 25231249
- GSTT1B: PMID 28069987
- HMGB1 (high mobility group box 1): PMID 19783637
- HAO2: PMID 25226513
- MIR423: PMID 28545106
- MIR188: PMID 28545106
- OLR59: PMID 25226513
- GLUD1 (glutamate dehydrogenase 1): PMID 33483742
- CFAP20: PMID 25231249
- UNC93B1: PMID 25226513
- MIR6852: PMID 28545106
- GC: PMID 16099942
- MIR21: PMID 28545106
- MIR191: PMID 28545106
- ABI1: PMID 25231249
- MIR5196: PMID 28545106
- PTGES2: PMID 31444509
- IL18: PMID 19164858
- CANX: PMID 25231249
- MIR327: PMID 22363424
- MIR29C: PMID 28545106, 30515189
- AHR: PMID 21890736, 34848246
- MIR1303: PMID 28545106
- MIR10B: PMID 22363424
- GSTM2: PMID 20623750
- MIRLET7B (microRNA let-7b): PMID 28545106, 30125006
- CYP1B1: PMID 33814510
- CRP: PMID 25231249
- COL14A1: PMID 25226513
- CADPS2: PMID 26881866
- POLR2G: PMID 25231249
- ABCB1B: PMID 27193730
- APOE: PMID 16099942
- PYGL: PMID 25231249
- CCDC80: PMID 25226513
- TMED7: PMID 26881866
- REEP5: PMID 26881866
- FADS2: PMID 25226513
- PLAT: PMID 22507835
- MIR3591: PMID 28545106
- MIR378C: PMID 28545106
- NR5A2: PMID 29515023
- MIR1468: PMID 28545106
- CCT5: PMID 25231249
- MIR627: PMID 28545106
- MALAT1: PMID 30515189
- CDS1: PMID 25226513
- AASS: PMID 25231249
- CYP2E1: PMID 12668988, 16770646, 21741958, 28762043
- PRKDC: PMID 21224054
- DHRS7: PMID 25226513
- MIR410: PMID 22363424
- SEMA4A: PMID 33290778
- PEX11A (peroxisomal biogenesis factor 11 alpha): PMID 25226513
- ACTN4: PMID 25231249
- MIR192: PMID 22045675, 25359176, 28483554, 28545106
- SLC13A4: PMID 25226513
- MIR6815: PMID 28545106
- MMP9: PMID 22507835
- OAS1A: PMID 17984051
- TMEM164 (transmembrane protein 164): PMID 25226513
- MIR18A: PMID 28545106
- MIR301A: PMID 28545106
- HAVCR1: PMID 20623750
- PAH: PMID 25231249
- KNG1 (kininogen 1): PMID 20362651, 30685357
- SHC1 (SHC adaptor protein 1): PMID 25231249, 32659284
- IDO2: PMID 32289347
- BPNT1: PMID 25231249
- ALDOB (aldolase, fructose-bisphosphate B): PMID 16115720
- SNX18: PMID 17984051
- ARNT: PMID 20935161
- ATP6V1D: PMID 25226513
- MIR503: PMID 22363424
- DDB1 (damage specific DNA binding protein 1): PMID 25231249
- MIR455: PMID 28545106
- MIR335: PMID 28545106
- BTD: PMID 15469856
- AGT: PMID 29499335

Therapeutic target genes (49):
- ADIPOQ (adiponectin, C1Q and collagen domain containing): PMID 20709802
- ADORA2B (adenosine A2b receptor): PMID 35292334
- AHR (aryl hydrocarbon receptor): PMID 21890736, 34848246
- ATG7 (autophagy related 7): PMID 40578406
- BMAL1 (basic helix-loop-helix ARNT like 1): PMID 36602574
- CSF3 (colony stimulating factor 3): PMID 20005281, 33882750
- CTNNB1 (catenin beta 1): PMID 19679878
- CXCL10 (C-X-C motif chemokine ligand 10): PMID 11739529
- CYP2A5: PMID 23628428
- FLT1 (fms related receptor tyrosine kinase 1): PMID 21135413
- FMO3 (flavin containing dimethylaniline monoxygenase 3): PMID 24973094
- GHRL (ghrelin and obestatin prepropeptide): PMID 34151639
- GSTM3 (glutathione S-transferase mu 3): PMID 25743375
- HMOX1 (heme oxygenase 1): PMID 18227147, 22688006
- IL11 (interleukin 11): PMID 11421492
- IL12B (interleukin 12B): PMID 36520315
- IL1A (interleukin 1 alpha): PMID 8218930
- IL1B (interleukin 1 beta): PMID 19164858, 28138970
- IL22 (interleukin 22): PMID 15122762, 16212920, 23375450
- IL4 (interleukin 4): PMID 21094227, 21735453, 22107450
- IL6 (interleukin 6): PMID 15763341, 7532385
- KITLG (KIT ligand): PMID 12594235
- LTF (lactotransferrin): PMID 16141546
- MIR203A (microRNA 203a): PMID 32659284
- NFATC4 (nuclear factor of activated T cells 4): PMID 34192554
- NFE2L2 (NFE2 like bZIP transcription factor 2): PMID 22491424, 22627062, 24813929, 26958860, 30215777
- NOTCH1 (notch receptor 1): PMID 30394310
- NR0B2 (nuclear receptor subfamily 0 group B member 2): PMID 29943110
- NR1H3 (nuclear receptor subfamily 1 group H member 3): PMID 17256725
- NR1H4 (nuclear receptor subfamily 1 group H member 4): PMID 39555739
- NR1I2 (nuclear receptor subfamily 1 group I member 2): PMID 19797606, 28058446
- NR1I3 (nuclear receptor subfamily 1 group I member 3): PMID 14742670, 25656644, 28058446
- NTN1 (netrin 1): PMID 35292334
- NUS1 (NUS1 dehydrodolichyl diphosphate synthase subunit): PMID 33812996
- PDK4 (pyruvate dehydrogenase kinase 4): PMID 21182459, 31809757, 40480416
- PRKCD (protein kinase C delta): PMID 30393195
- PTF1A (pancreas associated transcription factor 1a): PMID 21182459
- PTGS2 (prostaglandin-endoperoxide synthase 2): PMID 11743745
- RIPK3 (receptor interacting serine/threonine kinase 3): PMID 26769846
- SEMA3A (semaphorin 3A): PMID 33290778
- SENP2 (SUMO specific peptidase 2): PMID 29535048
- SESN2 (sestrin 2): PMID 28209544
- SOD3 (superoxide dismutase 3): PMID 11529661
- STAT3 (signal transducer and activator of transcription 3): PMID 38460807
- STING1 (stimulator of interferon response cGAMP interactor 1): PMID 36520315
- THPO (thrombopoietin): PMID 33122006
- TNF (tumor necrosis factor): PMID 17709330, 19638433, 20623750, 21984482, 37866487
- TP53 (tumor protein p53): PMID 40480416
- TRAJ18 (T cell receptor alpha joining 18): PMID 36520315
